BL1520 (FTSJD2)
Homo sapiens, Harmonizome dataset NURSA Protein Complexes

Set type: protein complex
Association: protein-protein complex associations by identification of protein in complex recovered using IP-MS
Measurement: protein complex by immuno-precipitation followed by mass spectrometry

Genes (44):
CDC5L, CMTR1, DCD, DDX41, DDX5, DHX15, DSP, EEF1A1, EXOSC10, FHL3, GAR1, HNRNPU, HSP90AB1, HSPA1A, HSPA1L, HSPA5, HSPA8, HSPB1, LMNA, MAD1L1, MATR3, NAT10, NFYA, NOLC1, NOP2,
NOP56, NPM1, NUCLEOLIN, NUMA1, PARP1, PCBP1, POLDIP3, PRPF19, RAVER1, RBBP4, RFC5, RPL7, SHROOM3, TARDBP, TOP2A, TOP2B, TRIM21, TUBA1C, TUBB
